Transcription factor: Ncaph2 (non-SMC condensin II complex, subunit H2)
Organism: Mus musculus
Source: TFLink, small- and large-scale evidence (part 2 of 3)

Targets, continued:
Syne2, Lama1, Traf7, Retreg2, Gpr153, Arfgap1, Znhit6, Shank3, Rnf14, Rab11fip3, Zfp369, Frmd8, Khk, Ubr1, Pitpnm3, Macir, Oxsm, Wdr73, Cabcoco1, Adamts7, Ddx4, Prr7, Htr3b, Fank1, Purb,
Wdr47, Ccdc124, Arpc4, Styx, Nkrf, Srd5a3, Brat1, Tdp1, Fgd4, Hoxd3, Tmem106a, Dock10, Phlda3, Nuak2, Nup214, Gtf2f1, Rps16, Adam9, Slc24a2, Ppp1r12c, Tmem177, Foxp4, Fgf13, Mipol1, Agap1,
Mlst8, Ptges3, Sdk1, Gm20662, Chrna9, Map3k3, Serac1, Pdk4, Cnih4, 2610318N02Rik, Susd2, Nmnat2, Efna1, Gm28043, Nrxn1, Kcnt1, Nisch, Septin4, Sord, Zbtb6, Naa38, Tuba8, Acp2, Nr4a2, Stard4,
Cdca4, Tmem42, Dcaf8, Slc25a1, Pdcd2l, Pias2, Cnih3, Ccdc102a, Trpa1, Catsper2, Mapk8ip2, Tspan33, Pnpla6, Skp2, Myocd, Col26a1, Scap, Unc45a, Bud13, Ifrd1, Tmem106c, Tpi1, Traf4, Litaf, Lyrm2,
Rfc4, Vsig10, Copg2, Lima1, Morf4l2, Ikzf2, Ptov1, Dgkz, Efr3a, Cd276, Sox30, St6gal1, Crim1, Zswim3, Pisd, Ivd, Pnpla8, Mpv17l, Mis18a, Snap91, Scly, Rrp1b, Tbx15, Fam220a, Tatdn2,
Pde9a, Trafd1, Tmem35b, Esr1, Drd2, Bcl2l11, Snx24, Ipo5, Banp, Hint3, Ccdc50, Rnf20, Smn1, Arl14ep, Hnrnpd, 1700056E22Rik, Wdsub1, Lrriq3, Tlcd1, Gngt2, Zfp639, Foxb1, Ncln, Spns2, Ece1,
Cacng6, Chrdl1, Pkn3, St3gal2, Pofut1, Eif4e3, Pola1, Usp48, Mat2b, 4930447C04Rik, Cthrc1, Snx13, Tef, Lsg1, Ap2m1, Grem2, Spata32, Syt2, Trim28, Pcid2, Bad, Cul2, Crlf3, Med31, Slf2,
Pfkfb3, H2ac18, Gemin7, 1700102P08Rik, Serpine1, Usp33, Ephb3, Agk, Mfap2, Ccin, Mrps16, Rap1gap, Timm21, Prdm5, Prune2, Hmox1, Atg4b, Steap1, Pjvk, Ldaf1, Proca1, Gstt3, Ccdc71, Sptbn4, Eva1b,
Prmt2, Sclt1, Grip2, Cops4, Psd4, Cox20, Mtmr2, Il4ra, Mrpl44, Cmpk1, Nipal3, Fcf1, R3hcc1, Aars2, Dlg3, Kifc2, Erlin1, Hps3, Gm29394, Shpk, Ubash3b, 4933406P04Rik, Dapk2, Fut10, Trpm3,
Fam227a, Kbtbd2, Ttc19, Dlgap4, Frmd4a, Otulin, Armc10, Xxylt1, Ndufs5, Tango2, Heatr5a, Epb41l4b, Slc18b1, Phactr3, Trip12, St14, Gen1, Ace, Trp53inp2, Phax, Elp4, Tspan15, Prmt3, Vps26b, Tmem119,
Pik3c2a, Pdia3, Dlg4, Inca1, Obi1, Rbsn, Fgf8, Mdn1, Ppp2r3d, Herc3, Cept1, Rpl21, Aspscr1, Chsy1, Dda1, Fermt1, Rybp, Mospd2, Ddb1, Ywhaz, Crebl2, Nrk, Vps51, Vgll3, Eng,
Rtn4, Scrt1, Cdc27, Rem1, Txnrd1, Atp11c, Wiz, Thbs4, 4833439L19Rik, Ctdspl2, Gtf2h3, Shmt1, Rpl28, Mrpl19, Tada3, Baz2b, Ggnbp1, Med28, 4930408O17Rik, Gtpbp10, Taf1a, Rfx2, Irak1, Nucb2, Rai2,
Sema3c, Zc3h10, Ccno, Bace2, Ascc3, Adgrg1, Sstr4, Syne1, Zswim1, Cdhr4, Zscan2, Hsf2bp, Plk3, Nsun5, Tmbim1, Ank, Anxa2r2, Gm15217, Adrb1, Akap12, Cbll1, Cap2, Foxj1, Stard9, Utp25,
Rpl41, Gpr4, Samd13, Olfm3, Gpatch2l, Jpt1, Sdhd, Myof, Gm10778, Ufd1, Usp27x, Dsg2, Elmo3, Cdc42bpb, Mbd3, Coa8, Fndc1, Srek1ip1, Pidd1, Ninl, Slc7a4, Ctdsp2, Bckdha, 1810010H24Rik, Limd1,
Nmb, Tspan11, Dvl3, Tnfaip8, Ccnk, Llph, Fat4, Sdha, Parp4, Slc24a4, Rcsd1, Grsf1, Hmgcs1, Ubr4, Rfxap, Gstm1, Foxp1, Zwilch, Ing3, AU040320, Cyb5d1, Nup133, Hivep3, Sp2, Actn3,
Ap1s2, Lrtm2, Aldh4a1, Gps2, Nme1, Cibar1, Pgm3, Tgfb3, Efna4, Arhgef16, Ddr1, Plod1, Tctn3, Fkbp8, Nkiras2, Usp36, Rom1, Dnajc19, Camk2d, Plekhg5, Paqr8, Elovl1, Mcf2l, Lrrc57, Garem2,
Wif1, Enpp5, Vhl, Ppard, Syce1, U2af1, Cfap410, Stx3, Eif5a2, Abcb9, Polr1b, Tardbp, Wnt5a, Emc9, Rab3a, Pnldc1, Nipsnap2, Pus7l, Npc1, Arhgap22, Rnasek, D16Ertd472e, Tusc2, Cyb5rl, Adprh,
Mocs1, Psd3, Ttll8, Tnfaip1, Dip2a, Exosc3, Cul9, Stx8, Tmem25, Fam171a2, Slc37a3, Tubb2a, Gnai2, Myo6, Ift20, Decr2, Aebp2, Rps5, Nagpa, Gtf2h5, Mybl2, Vdac3, Ddrgk1, Sumo3, Htatip2,
Gpr156, Cdk5r2, Cr2, Yif1b, Rbm22, Il34, Tmem130, Vax2, Gm20696, Kctd13, Abi3, Muc1, Kyat1, Hspa5, Sec22c, Tsnaxip1, Grid2, Camsap1, Atf5, Cnp, Cldn23, Nat10, Polr2a, Med21, Lrrd1,
Chtf8, Cenpf, Trnt1, Phtf1, Ikzf4, Hadha, Kcna4, Itgb5, Evi5, F3, Fam3c, Cyb561d2, Glis1, Erp29, Pdcd11, Ttll12, Taf10, Atg16l2, Vopp1, Casp6, Cpsf4, Bcap29, Fan1, Ptch1, Traf5,
Slc4a1ap, Hsf4, Otub1, Edc3, Fam90a1b, Hnrnpa1, Pgpep1l, Prex1, Tmem168, Exosc4, Atp2c1, Amacr, Bok, Srr, Fam234b, Pla2g4b, Poldip3, Fkbp5, Homer1, Lmnb2, Secisbp2, Rheb, Mb21d2, Slc47a2, Elmod3,
Afg1l, Flrt3, Lrfn2, Ccdc82, Epg5, Rab30, Dusp14, Wdr7, Tomm40l, Dnal4, Exosc5, Dhps, Kat8, Ptprd, Cyb5r4, Cdk12, Lsm4, Glt28d2, Amigo2, Mtx1, Tmem39a, Cd320, Hlf, Rab9, Arid3b,
Nek7, 2610008E11Rik, Spg11, Gsk3b, Smndc1, Zdhhc12, Lamp1, Psmd1, Prkcg, Lhfpl2, Dll1, Ctcf, Vav3, Stk31, Fsd1l, Casr, Ncam2, Anapc2, Zfp24, Sergef, Spmap2l, Nat8l, Bptf, Tpst2, Polr1g,
Chmp2a, Map3k12, P4ha2, Ica1, Dusp16, Meis3, Cfap100, Hdhd2, Klhl34, Gpd1l, Ahcyl1, Smpd3, Rspo4, Tmem65, Zmynd8, Mex3c, Snx10, Xndc1, Kcnk13, Rgma, Fanci, Nkx2-2, Timeless, Gm44503, Kcnj4,
Otop1, Mrpl16, Entrep1, Clec2l, Clp1, Fam110a, Ttc1, Cacng7, Dync2h1, Cdkal1, Zbtb20, Zfp791, Ero1b, Nsf, Sparc, Pym1, Tmie, Nlk, Gata2, Ofd1, Tpk1, Ccpg1, Mmp14, Pax2, Lsm5,
Dok1, Ppp5c, Fkbp2, Grin1, Sema4b, Osbpl5, Ryr1, Atp6v1b2, Fbxo44, Nudt14, Lrriq4, Zfyve19, Gria2, Dnah7c, Nmrk1, Mettl1, Snx1, Nemp2, Cfap20dc, Rad54b, Rsph1, Zfp575, Slc25a31, Cdv3, Kiaa1522,
Naa12, Ak8, Lmf2, Tmem141, Slc44a3, Slc6a4, Fam114a2, Hoxb1, Tmem8b, Vwf, Pacc1, Mlxipl, Lzts1, Slc9a2, Ado, Ankra2, Sgsm2, Il17b, Notch4, Pde11a, Uqcr11, Rnf4, Fanca, Dpp8, Ap1s1,
Rbl1, Hmgb1, Acvrl1, Eef1b2, Mcmdc2, Msantd2, Prdx1, Atf1, Ino80d, Cirsr, Aldh2, Rpl15, Rapgef1, Efcab12, Mical1, Bzw1, Taf6, Fam221b, Khdc4, Rdm1, Mob3a, Rab24, Spag1, Ube2f, Spaca9,
Rbpj, Rabgap1, Ubl5, Mgst3, Gnb1l, Rfng, Cdx1, Safb, Hs6st3, Col13a1, Xrn2, Stxbp4, Alyref2, Clcn5, Itga8, Lrrc51, Fam168a, Emilin2, Slc4a2, Qpctl, Bud31, Kmt5b, Zfp280c, Lgi3, Elp5,
Col9a3, Cog6, Sass6, Notch3, Miip, Akap17b, Icmt, Ndufb11b, Fbn1, 4933430I17Rik, Crat, Rras, Fibp, Tgfbr3l, Rapgef3, Eci3, Rmnd1, Slc52a3, Nat8f1, Mtmr14, Gatad1, Cep250, Wdr81, Abt1, Nr1h2,
Zfp7, Iqcc, Ccdc12, Cadm4, Fancd2os, Pi4ka, Spock1, Lgr5, Srm, Mtif3, Itga5, Ccdc170, Agl, Dhrs7, Pcbp3, Rpl4, Orc4, Eprs1, Dnaaf10, Kit, Rgs17, 1700018B08Rik, Rbmxl1, Rars2, Rpl22l1,
Exoc6b, Fubp3, Tprn, Gba2, Susd5, Six2, Slc25a36, Map6, Apbb3, Elapor1, Asah1, Arfgef3, Cln3, Sult2b1, Nfkb1, Tpd52, Dcbld1, Ly75, Zdhhc4, Cspp1, Scmh1, Ssr4, Nfix, Cripto, Foxj3,
Nifk, Nsl1, Tk2, Podxl, Ankrd54, Npas2, Dnase1l1, Psmg3, Cisd3, Mme, Ddn, Iglon5, Naa11, Pik3cd, Nelfb, Rilp, Atpaf1, Papss1, Col11a1, Flnc, Gpx3, Gm9949, Chuk, Zfp560, Cgn,
Alk, Siah1a, Trim59, Psme1, Nob1, Tgfa, Parn, Atp1a3, Lin52, Scin, Slc52a2, Nav1, Klhl22, Galr3, Zbtb49, Dlgap1, Fnip1, Phyhipl, Nhlrc3, Pkd1, Lhcgr, Mapre3, Ccdc57, Cracr2a, Gls,
Snhg11, Tshz2, Ptcd1, Golm1, Plin5, Phox2a, Cblc, Dnajb4, Tedc1, Rbm18, Dnaja1, Dgkg, Socs5, Mcm10, Epb41l1, Kcnip1, Mrrf, Akap11, Rwdd2b, Zdhhc6, Hs3st5, Spsb4, Usp5, Adss1, Scube3,
Senp2, Esrra, Sirt4, Zp3, Sgsm1, Adar, Dipk1a, Dlx4, Afap1l2, Atl1, Rida, Tcam1, Lrp3, Kctd15, Lsm14a, C1qtnf3, Kctd19, Mms22l, Dmrtc2, Polr2f, Kcnh1, Ctnna3, Dohh, Bscl2, Parp11,
Rbbp7, Epha5, Otub2, Ahsa2, Kcnip2, Pfdn4, Spsb2, Cnga3, Mllt6, Gpi1, Il7, Ccdc149, Rpp40, Wscd1, Fdx1, Il17d, Gm21738, Ncapg2, Odf2, Polr2d, Tmem161b, Ten1, Elp1, Tti2, Ormdl2,
Csmd1, Mtfr1, Zim1, Tet2, Maip1, Kcnk6, Xrn1, Ago1, Fchsd1, Pih1d2, Qrich1, Abl2, Nol8, Tfdp2, Erlin2, Rps19, Bdnf, Rims1, Nubp1, Ang, Cbx7, Ntmt1, Krcc1, Zfp629, Selenon,
Eid1, Atxn7l2, Zfp518b, Phyh, Otud4, Rgs9bp, Lgals3, Abca7, Smim29, Brd8, Ptpn12, Spindoc, Pkd2l2, C1qtnf4, Spsb3, Nudt19, Ldhb, Rcl1, Prickle3, Abhd6, Kcp, Wtip, Atp5mj, Plrg1, A430033K04Rik,
Crmp1, Plbd1, Hadhb, Gtf3c1, H2ac25, Ciao2b, Zfp652, Cops7b, Afmid, Fahd2a, Tab1, Igf2bp1, Wtap, Btbd18, Arhgef37, Fkbp1a, Stk25, Zfp532, Prdx6, Bend5, Thap4, Cse1l, Snrnp27, Stk38l, Dclre1a,
Pik3r1, Slc29a3, Dsn1, Limk1, Ankrd50, Msl1, Elapor2, Mrtfa, Smg9, Zcchc4, Thnsl1, Atp5f1e, Kcnh8, Slitrk3, Inafm1, Rnf103, Hoxd13, Ttll13, Ints14, Gstp2, Sanbr, Gpsm2, Noxo1, Upp1, Six6,
Fbxw9, Tmem101, Vps11, Ipo4, Anapc7, Gja4, Tsen34, Nrgn, Prkx, Scamp2, Rnf5, Kdelr1, Zfp619, Arid2, Wdr31, Lin54, Oma1, Ppp1r12b, Crls1, Gins1, Zfp655, Acot12, Rgs19, Psmg2, Glrx2,
D5Ertd579e, E2f8, Ssbp2, Eef1akmt1, Dst, Mrpl14, En2, Vma22, Pnma1, Npdc1, Cnppd1, Polr2l, Zfand1, Syncrip, Npb, Pycr3, L3hypdh, Cacng5, Aldh1l2, Trdmt1, Lzts2, Faf1, Rwdd1, Ptges, Psmd11,
Zcchc24, Myo19, Msi1, Arl6, Myl9, Dusp9, Pomgnt1, Rala, Herpud1, Fhl2, Noa1, Fam219a, Spata7, Tdrd5, Nup50, Snhg16, Sall4, Phf6, Slc26a2, Fancd2, Inhca, Ndufaf5, Maf, Edc4, Zscan21,
Cul1, Helz, Pag1, Vps13b, Fancc, Adcy1, Nphp1, Fign, Rnf7l, Hk2, Pfkfb2, Mis18bp1, Sfrp4, Klk8, Trmt1, Kdm2b, Zfp598, Ric3, Zfp37, Micall1, Trip13, Sgk3, Keap1, Kank4, Flrt2,
Zc3h11a, Smox, Atg4c, Il22ra1, Fbxo6, Gm20503, St3gal6, Hes6, Rnase4, Cisd2, Ndrg4, Psmc6, Ankfy1, Sertad3, Zfp385a, Fras1, Mthfsd, Spout1, Haus5, Cnot1, Necab1, Ptpn18, Kbtbd12, Stambpl1, Irf6,
Hpse, Syde2, Rab3gap1, Pik3c3, Slc22a21, Fgf18, Mcm7, Tmem240, Rusc1, Stag2, Vkorc1, Snx29, Atp5mc3, Nkpd1, Wdr76, Lrrc4b, Ifngr1, Zfp174, Rab8b, Xkr5, Slc10a7, Ift122, Ola1, Pkia, Pdgfa,
Dnmt3a, Nckipsd, Tfdp1, Armcx5, Ptrh2, Eeig1, Ddx18, Celf5, Pxn, Lmna, Gm20431, Ikbip, Pqbp1, Tipin, Ifnar1, Ubald2, Lpo, Nova1, Id3, Trit1, Erlec1, Srp72, Rabep2, Slit1, Zfp553,
Tmem19, Zfp995, Arhgef12, Xbp1, Stbd1, Atad5, Nrg3, Tmem53, Actr1b, Dstn, Gpr85, Tfip11, Ets1, Prss41, Ptchd3, Nln, Ddx31, Cnot12, Afg3l1, Map2k7, Ddb2, Gar1, Tac1, Il10rb, Tjap1,
Nectin1, Drc5, Gnl1, Klf3, Slc13a3, Reep6, Stoml2, Arhgef1, Ppp2r2c, Mthfr, Ak7, Aptx, Psd, Htra1, Zmym2, Ankef1, Vwa7, Coq7, Nalf1, Snrnp35, Plekha2, Tdg, Cln6, Carm1, Gtf3c6,
S1pr5, Skil, Foxa1, Src, Cep104, Cyren, Hoxc9, Fes, Grb2, Spidr, Trmo, Atp2b2, Tada2b, Myadml2, Ddx19a, Atg12, Fndc4, Loxl3, Mroh1, Trappc11, Hpf1, Dpy19l3, Zcrb1, Dipk1c, Ctnnd2,
Nog, Ndufb7, Cfap251, Enoph1, Vipr2, Rrp7a, Cpped1, Fcmr, Nemp1, Ostm1, Hdac10, Bicd1, Tbkbp1, Sypl1, Zfp865, Dhx29, Nagk, Inpp4b, Tubd1, Slc25a51, H2ac6, Ralgapb, Cgnl1, Stx11, 3110070M22Rik,
Fkbp15, Rsrc1, Slc68a1, Zfp689, Ppih, Rbm19, Phf14, Akap9, Cdca2, Ddx21, Fam3a, Srrd, Emx2, Cdh15, Ccdc116, Ralgps1, Usp40, Trim36, Gtf2a2, Deup1, Dvl2, Cenpv, Vgll4, Pacrg, Uqcc4,
Atad3a, Ddx55, Drosha, Tle1, Commd7, Ttc8, Tbc1d9b, Hdac5, Ap3m1, Ca2, Gtf2h2, Smarcc1, Rps6kc1, Dctn1, Caml, Eef1a1, Nsmf, Cyb5a, Tmem218, Tfrc, Rasl11a, Efna3, Irak2, Acaca, Utp11,
Sncg, Prrt1, Nme7, Otud7b, Nkiras1, Add1, Efcab3, Fignl1, Ndufc1, Rab8a, Dnajc30, Tdrd12, Dgcr2, Pars2, Gpr3, Cdyl2, Acad8, Zzz3, Mak16, Trim14, Cnot7, Sfxn3, Lrp6, Dcp1b, Gramd1a,
Trim2, Pdgfra, Ikbkg, Pak6, Cttnbp2, Tmem41b, Plekha4, Mzt2, Fut1, Lrfn3, Dchs1, Rpusd4, Tmx2, Chek1, Zfp697, Map3k4, Senp1, Dennd2b, Nrg4, Rpe, P2rx3, Zbtb39, Cenps, Cacna1d, Svbp,
Shoc2, Gse1, Rundc3a, Psmc5, Rasgrf2, Prpf38b, Isy1, Copz1, Yjefn3, Gdpgp1, Pou4f3, Ctns, Nudt21, Fuom, Nup155, Dbi, Nod1, Cdca8, Polr2e, Bola3, Fcho1, Qdpr, Pex11b, Zhx1, Klhdc2,
Ift43, Diablo, Trmu, Tcf3, Prrx2, Vps45, Eaf2, Arrdc1, Uncx, Qrsl1, Cars1, Mdm2, Enox2, Zfp617, Ttll5, Cenpo, Pfdn6, Sidt1, Ptp4a1, Rhbdl2, Prss16, Morn2, Trmt9b, Plpp5, Tmem41a,
5730522E02Rik, Mier2, Cyp2s1, Gpr12, Srgap3, Eps15, Pou2f1, Klhl18, Rnf167, Vmac, Sf3a1, Anks1b, Klhl12, Flywch2, Jag2, Setdb2, Zfp446, Lrfn5, Dgki, Irf2bp2, Mlh1, Tjp2, Dhx34, Vegfc, Mrpl34,
Ppp1r2, Zkscan3, Man1a2, Tmc8, Prc1, Sct, Entrep3, Fdxr, Pogk, Lamtor3, Chst5, Fbxo39, Nthl1, Tulp1, Cnnm2, Fastkd1, Mcub, Ltbr, Slc12a6, Zfp397, Bcorl1, Pitpna, Ppp1r13l, Cdk4, Rho,
Slc2a3, Htatsf1, Chst11, Ankrd35, Iffo1, Gdf9, Dennd3, Cfap300, Snf8, Ano10, Xk, Dguok, Hps4, Rnf31, Recql, Nfu1, Cpm, Cfap184, Meiosin, Slc46a3, Slc5a11, Uqcrc2, Zfp740, Tgds, Vmn1r4,
Arhgap35, Gtf3a, Bbs12, Immt, Mrto4, Ostf1, Rhod, Cdk5r1, Exoc7, Igfals, Pdap1, Acbd3, Ncmap, Bcam, Erbin, Trp53rkb, Plag1, Epc1, Htra2, Snx32, Ifngr2, Pemt, Enpp4, Rpusd3, Ttc39a,
Galnt13, Ccdc14, Krit1, Kcnk5, Zfp184, Zfp768, Tm7sf2, Atp6v1f, Tmem220, Trappc2b, Tpt1, Zbtb16, Thap7, Armc6, Maml3, Pde1b, Tmem125, Tmem33, Ppil1, Neurl2, Alox8, Ccl25, Manba, Prokr2, Rab12,
Tbpl1, Btf3, Cdkn1b, Ccnl2, Pitx2, Mtfr2, Farsb, Slc38a1, Depdc1a, Pik3r4, Dlgap5, Ap1b1, Lin7b, Ccdc40, Ppp1r21, Eogt, 4933408J17Rik, Zfp354a, Maff, Cystm1, Rab14, Gipc2, Lhpp, Gzmm, Ccn2,
Stoml1, Sel1l3, Kmt5a, Fstl1, Sh3pxd2a, Ftl1, Atg16l1, Lnx2, Oplah, Syce3, Gm9978, Strip2, Celf2, Dpy19l4, Arnt, Osbp2, Mkrn1, Chfr, Tmem63a, Zfp551, Pomt1, Ermp1, Ctxnd1, Rfx8, Mmp25,
8030474K03Rik, Iqce, Zkscan6, Cul7, Desi1, Spata6l, Picalm, Pmpcb, Eed, Ppic, Cfap206, Trpc4ap, Asb15, Mak, Psmg1, Anp32e, Vars1, Mrpl1, Rars1, Vwc2, Paip2, Ints10, Nek3, Bhmt2, Ogfod1,
Rmc1, Med14, P3h4, Lrrc63, Mfn2, Fam169a, Qser1, Mettl3, Best1, Cklf, Ube2q1, Dnajb12, C1d, Sos2, Sfi1, Ppm1g, Cinp, Rpain, Kiss1r, Rfc1, Phka1, Glb1l2, Tmem179, Shisa9, Ddx19b,
Kbtbd6, Pdik1l, Nab2, Eif4h, Ttc28, Rab11a, Slc1a1, B4galnt4, Trmt44, Nudt9, Psma6, Cfap97, Smad4, Zer1, Gnpnat1, Psmb9, Hivep1, Pou2f2, Txndc11, Tfb1m, Tfap4, Pcbd2, Cops6, Rnf166, Champ1,
Slc35b3, Ptger4, Bag2, Slc17a5, Ubald1, Arf2, Tbce, Braf, Elmod2, Crabp1, Gtf3c5, Il1rap, Chn2, Dcp2, Mapk11, Pecr, Zdhhc21, Disp2, Tgfbrap1, Rp2, Tecr, Oaz2, Iqcg, Rrm2, Becn1,
Mex3b, Mrm3, Nme4, Gfra2, Large2, Atp8b5, Spmip7, Atxn2, Tbc1d8, Ferry3, Hexim1, Zmiz2, Uba6, Myl12b, Gusb, Rc3h2, Npnt, Cnn3, Zfp777, Cyrib, Isyna1, Chd8, Hcfc2, Nol11, Cbfa2t2,
Rnf7, Dnajb14, H3-3a, Elavl1, Eif4g2, Setx, Cep83, Ep300, Ly6g6c, Pex10, Fbxo46, Gdpd3, Slc15a1, Phkb, Rpl22, Jtb, Dph3, Tecpr2, Ints12, Smad7, Cnot2, Mrps5, Snrnp200, Arhgap44, Slc9a5,
Ppfia1, Msmo1, Adad1, Tm6sf2, Cobl, Mrpl54, Cd2ap, Actg1, Cox4i2, H2bc12, Tnfaip3, Fasn, Klhdc4, Slc45a4, St3gal4, Pigp, Slc12a5, Nphp4, Tmem270, Cic, Urb2, Asnsd1, Hoxa1, Nab1, Spta1,
Fgfr1op2, Srgap1, Tm7sf3, D2hgdh, Rhbdl1, Mindy4, Parvb, Plod3, Gabrb3, Engase, Crlf1, Rpl35a, Pdcl3, Ascc1, Zeb1, Gm266, Srrm3, Ptchd1, Polr3gl, Slc30a3, Rab3gap2, Apoc2, Uqcc5, Wdr3, Dapk1,
Metrnl, Cage1, Ube3c, Wdr83, Rasgef1b, Edil3, Gm3411, Necab3, Usp3, Chaf1b, Thrap3, Nfatc3, Zng1, Trmt2a, Mertk, Kcnk9, Gpatch8, Eno1, Hmmr, Ptpn7, Arhgef10, Fundc2, Ap2b1, Mtf2, Rnf128,
Socs4, Usp24, Fhl3, Dusp1, Tent5a, Zfp385b, Dram2, Ift74, Klhdc1, Rsad1, Prkra, Josd2, Anpep, Miga1, Cnnm3, Creb3, Mtm1, Cox17, Hmgn2, Msx3, Rpl36a, Ino80, Pip5kl1, Trappc13, AY074887,
Rims4, Mpst, Mef2a, Thg1l, Gna12, Tjp1, H2ac8, Elk1, Uck1, Faap100, Slc4a3, Xpo1, Nmral1, Zfp451, Cpne4, Ppfibp2, Lamc2, Comtd1, Cbr1, Arpc1a, Ccdc74a, Tex264, Noto, Ahi1, Brpf1,
Nexn, Usp9x, Map1lc3b, Pop4, Ccdc9, Top6bl, Cpsf2, Tmem135, Nup93, Fryl, Rnf214, Mmp11, Tprg1l, Fbxl9, Gm13090, Adora1, Tsc22d1, U2af1l4, Zdhhc19, Mmaa, Jakmip1, Rce1, Tspan2, Creb3l3, Parp6,
Nsmaf, Anapc10, Eif4g1, Hectd2, Usp49, Etv1, Caly, Mrps15, Ints5, Chmp2b, Zfp101, Hnrnpl, Cdkl3, Ntn3, Arf5, Dyrk2, Nfkbiz, Rnf207, Cldnd1, Polk, Grhpr, Fkbp10, Psmb1, Rasa3, Aldh1b1,
Tstd2, Mllt11, Rhot1, Chpf2, Mcoln1, Zc3h14, Ggta1, Pcmt1, Gpr45, Alg9, Hormad2, F2rl1, Mrps25, Samd1, Hscb, Ankrd39, Fam50a, Coa3, Cox11, Rflnb, Ggct, Popdc3, Rbpjl, Wbp2, Nlgn1,
Cttnbp2nl, Vegfa, Mrps18c, Pex3, Cav2, Glrx5, Zfp280b, Mettl18, Eif2b2, Gpx7, Espn, Frs3, Ndufb8, Dnaaf4, Thbs3, Ldb1, Cpne7, Dennd2c, Padi2, Nop58, Ice2, Brms1, Smim8, Lin9, Parp9,
Spag7, Sgsm3, Wnt4, Ppm1m, Ilkap, Ube2d1, Nfya, Pramel1, Etfdh, Impdh2, Gins2, Ptk2b, Gabarapl2, Sun3, Cox7c, Lpcat3, Sh3pxd2b, Ccnyl1, Szt2, Rps27a, Clpsl2, Nudt1, Elp6, Plppr3, St8sia5,
Fosl2, Unc13d, Rgl1, Bak1, Mvk, Arfip1, Ppib, Vac14, Zfp263, Fam151b, Wdr54, Slc35e2, Rgs16, Kctd2, Sox17, Arf4, Satb2, Trappc2, Gls2, Gabarap, Armh4, Mindy2, Taok3, Ankrd40, Eif3m,
Arhgef19, Nalf2, Sik2, Foxa2, Cracd, Pgf, Zfp524, Glrb, Xiap, Ube2t, Hecw2, Katnal1, Tmod1, Gnl3, Epha8, Ncaph2, Tspan9, Alpl, Pear1, P2ry2, H4c1, Rps11, Ttc21b, Coa4, N4bp2,
Ube4a, Poc1b, Aox1, Mycbp, Hmgb3, Pcgf2, Vamp2, Zfp738, Ercc4, Ankrd24, Sack1h, Pts, Lss, Uevld, Phpt1, Snta1, Taldo1, Nt5c, Golga4, Mxra7, Ift172, Skp1, Spred1, Pomk, Tdrd7,
Ppdpf, Ppt2, Arl4a, Uqcc6, Mef2b, Gm6871, Dars2, Ptgr2, Llgl1, Cimap1d, Pih1d1, Zdhhc3, Scamp4, Fdxacb1, Get3, Pagr1a, Apmap, Sccpdh, Mapda, Stx12, Trappc3, Ap1g1, Adck5, Eef1g, Golga3,
Csdc2, Tspo, Sh3bp2, Fam229b, Marveld2, Cdc42bpa, Csgalnact2, Adam15, Nfxl1, Nadk2, Cwc25, 1110004F10Rik, Gcc2, Pex19, Kbtbd7, Heg1, Qsox1, Mknk1, Flvcr2, Imp4, Ropn1l, Isca1, Itga2b, Cdk7, Ap1m2,
Prrc2c, Rab23, Hells, Tpm1, Lrrc15, Tmem175, Snap47, Ovca2, Tmbim4, Abraxas2, Lrrc14, Stx5a, Adarb1, Tmem54, Sin3a, Kdf1, Get4, Trib3, Rpl6, Calm1, Adamts3, Grcc10, Serinc4, Zfp609, Zfp422,
Ntrk2, Bmal1, Spaca1, Gata4, Tgm2, Slk, Trmt6, Coro2a, Rnf227, Elf3, Tmtc4, Ercc6l, Zfp467, Wbp1, 4930519P11Rik, Lrrc56, Ptp4a2, Aatk, Arl15, Ubac1, Npl, Abcc1, Aff2, Bckdk, Zfp87,
Pvalb, Tnfsfm13, Kcnq2, Rnf121, Ctu2, Mall, Lrrc1, Ttc38, Cul4b, Hacl1, Steap2, Fbxo22, Lpin2, Rtn1, Phospho2, Mysm1, Cdkn2c, Ppp4r1, Sqor, Gm3739, Stam, Crk, Synj2bp, Nsrp1, Sh2d5,
Slc35a3, Mylk, Ryr3, Lsm8, Tmed6, Birc3, Ift140, Troap, Slc30a1, Ghsr, Ccer2, Xpo6, Nlgn2, Pir, Glra1, Dnajb11, Pttg1ip, Pcyt1a, Atxn3, Tex12, Gatad2b, Epha1, Wdr45, Trim56, Rnf19b,
Zfp110, Med30, Zfp9, Kcnh6, Sobp, Aurkaip1, Tmem60, Hus1, Etfrf1, Rgs6, Samd15, Fstl3, Phf2, Dnajc15, Maneal, Gm3336, Trim68, Per3, Zfp382, Ndufv1, St8sia4, Ikzf3, Grn, Aip, Cyyr1,
Slc10a3, Wdr11, Tmem116, Hspb9, Rab11fip4, Ccnc, Ssrp1, Arhgef39, Setbp1, Camkk2, Fkbp7, Tmem169, Tm2d3, Tcf12, Nmt1, Irf1, Stxbp2, Meis1, Abcc8, Atl3, Pcnx2, Slx9, Cox10, Usf3, Rpl11,
Zbtb11, Slc50a1, Grhl3, Invs, 5730596B20Rik, Cnrip1, Atp6v1h, Phospho1, Cenpl, P2rx4, Echdc1, Gdap2, Mrpl27, Tmem128, Mettl4, Cul5, Nutf2, Mamstr, Washc1, Hmg20a, Galnt12, Zfp513, Dnajb2, Synpo, Ankrd26,
Prkar1b, Gnmt, Usp16, Lysmd3, Qtrt2, Gstm5, Kpna2, Pradc1, Jhy, S1pr1, Vgf, Lrrc75a, Ubxn1, Rap2a, Jak3, Arhgef2, Gm26920, Cenpp, Calb2, Niban3, Tmem120b, Arf6, Gstz1, Mrpl46, Napepld,
Vmp1, Hars1, Lap3, Mybbp1a, Syngr1, Arid3c, Idnk, Srrm1, Synrg, Bclaf3, Fgfr1, Akt3, Syngap1, Nfib, Gm10295, Slx4ip, Itsn1, Slc35d2, Tmub1, 5730507C01Rik, Usf1, Pcdhgc4, Jade2, Ssh2, Prpf6,
Asb3, Abca1, Cplane1, Nhs, Disp3, Sdhb, Anapc16, Fyco1, Mettl14, Lpcat2, Slc34a2, Psma1, Pgam1, Bzw2, Slc31a1, Apc, Phldb1, Marveld1, Ercc1, Mtss1, Marf1, Eloc, Erc2, Sap25, Arhgap1,
Nploc4, Meig1, Rtkn2, Eif3k, Soat1, Abhd16a, Dcakd, Tubgcp2, Smu1, Ube2d3, Tigd2, Cibar2, Fndc3c1, Bcl2, C2cd3, Tbck, St6galnac2, Prdx2, Henmt1, Anapc11, H3c1, Penk, Katnip, Ndufv3, Inpp5e,
Abhd14a, Mtg2, Timm50, Ttc13, Pus10, Rgp1, Stat3, Naa16, Ttpal, Ccnb1ip1, Cltb, Thop1, Tmem209, Mrpl45, Timp1, Syvn1, Pcdh9, Gnb2, Tex22, Msto1, Vps53, Pde10a, Adam17, Sv2c, Pde4b,
Eif2b1, Mrps7, Vim, Nol12, Ddx25, Ccn3, Rasgrp2, Misp3, Osbp, Sf3b6, Ppara, Cyp24a1, Aacs, Eef1d, Pigz, Cdh11, Prep, H2az2, Nelfe, Cfap126, Mtus1, Ctbs, Impdh1, Steap3, Ing1,
Dnajc18, Herc6, Rffl, Gps1, Schip1, Tenm3, Bckdhb, Uap1, Ddx42, Adipor1, Hif1an, Bclaf1, Reep4, Ldah, Nmnat3, Izumo4, Ssna1, Dnajc14, Dbr1, Cad, Gcat, 2810408A11Rik, Tnpo3, Net1, Arl2bp,
Cdc42ep5, Srsf9, Fkbp3, Lrrc58, Xrcc3, Fbxw7, Kndc1, Kat6a, Fgf17, LTO1, Ankrd45, Pole4, Zpbp2, Tm9sf4, Nup35, Kctd20, Gm10941, Cops7a, Hnrnpr, Prima1, Elovl4, Gins3, Prkg2, Mocs2, Nkain4,
Gm10720, Hdhd5, Foxn2, Dglucy, Axl, Ntrk3, Slc25a26, Smim14, Mrps14, Tbccd1, Lrpprc, Utp14a, Pigc, Lrat, Huwe1, Gorab, Lcmt2, Sepsecs, Bcan, Ube2g2, Chadl, Dux, Mybpc2, Flywch1, Wdr25,
Fam163b, Ilk, Grk6, Mrpl20, Alox12e, Cul4a, Nub1, Ripply2, Yipf1, Acox1, Rab4a, Cks1b, N4bp2l2, Nop2, Timm8a2, Commd10, Liat1, Timm17a, Smarcd3, Ppp1r3c, Slc41a2, Uqcr10, Dnaaf5, Insc, Dram1,
Smdt1, Blzf1, Brf2, Agps, Klhl17, Ank2, Col4a3, Zfp646, Epb41l3, Slc17a9, Ppfibp1, Itm2b, Nod2, Dcaf5, Dnpep, Wdr93, Ip6k1, Tyw3, Tcp11l1, Zfp688, Gm28047, Lgalsl, Smim10l1, Gstp1, Ghdc
